GO term: negative regulation of osteoblast differentiation
Species: Sus scrofa
Database: Gene Ontology annotations
Description: Any process that stops, prevents, or reduces the frequency, rate or extent of osteoblast differentiation.
Identifier: GO:0045668
Synonyms: down regulation of osteoblast differentiation; down-regulation of osteoblast differentiation; downregulation of osteoblast differentiation
Parent terms: is a negative regulation of cell differentiation; is a regulation of osteoblast differentiation
Regulates: negatively regulates osteoblast differentiation
Aspect: biological process
Evidence codes: IEA electronic annotation; ISS sequence or structural similarity

Genes annotated directly (1):
- SOX9 (SRY-box transcription factor 9): involved in, IEA; ISS

Genes annotated directly: involved in, IEA (20):
CDK6, CHRD, CITED1, ERFE, FGF23, GREM1, LIMD1, LRP5, NOCT, NOTCH1, RIOX1, SEMA4D, SKI, SMAD6, TMEM53, TNF, TNFAIP6, TWIST1, TWIST2, VEGFC
